# negative regulation of aldosterone secretion

Organism: Rattus norvegicus
Source: Gene Ontology annotations
Aspect: biological process
Evidence codes: IEA electronic annotation; ISO sequence orthology; ISS sequence or structural similarity

Any process that stops, prevents or reduces the frequency, rate or extent of aldosterone secretion.

Genes annotated directly (1):
- Kcnk9 (potassium two pore domain channel subfamily K member 9): involved in, ISS; IEA; ISO

Identifier: GO:2000859
Parent terms: is a negative regulation of mineralocorticoid secretion; is a regulation of aldosterone secretion
Regulates: negatively regulates aldosterone secretion
